Phenotype: Molybdenum cofactor deficiency
Species: Homo sapiens
Database: Human Phenotype Ontology gene annotations
Description: Absence of molybdenum cofactor(2-), a cofactor for enzymes including sulfite oxidase, xanthine oxidoreductase, and aldehyde oxidase.
Identifier: HP:0003570
Parent terms: is a Abnormal circulating enzyme concentration or activity

Genes with this phenotype in their diseases (3):
- GPHN (gephyrin): sulfite oxidase deficiency due to molybdenum cofactor deficiency type C (OMIM:615501, 1/1)
- MOCS1 (molybdenum cofactor synthesis 1): sulfite oxidase deficiency due to molybdenum cofactor deficiency type A (OMIM:252150)
- MOCS2 (molybdenum cofactor synthesis 2): sulfite oxidase deficiency due to molybdenum cofactor deficiency type B1 (OMIM:252160)
